microRNA set: OXSR1
Species: Homo sapiens
Database: miEAA, miRTarBase mature

microRNAs (34):
hsa-miR-1236-3p hsa-miR-130b-5p hsa-miR-1825 hsa-miR-199a-5p hsa-miR-199b-5p hsa-miR-24-3p hsa-miR-26b-5p hsa-miR-3124-3p hsa-miR-3180-5p hsa-miR-3183 hsa-miR-378a-3p hsa-miR-3925-3p hsa-miR-4279 hsa-miR-4685-5p hsa-miR-4691-5p hsa-miR-4723-3p hsa-miR-4753-3p hsa-miR-508-5p hsa-miR-548ae-3p hsa-miR-548ah-3p hsa-miR-548aj-3p hsa-miR-548am-3p hsa-miR-548aq-3p hsa-miR-548j-3p hsa-miR-548x-3p
hsa-miR-6515-3p hsa-miR-6749-3p hsa-miR-6769b-3p hsa-miR-6792-3p hsa-miR-6793-3p hsa-miR-6837-5p hsa-miR-7111-3p hsa-miR-7113-5p hsa-miR-7151-5p
